Organism: Xenopus laevis
Source: Alliance of Genome Resources disease annotations
Evidence codes: IEA electronic annotation

Associated genes (1):
- abcc2.L (ATP binding cassette subfamily C member 2 L homeolog): implicated via orthology, IEA based on ABCC2 (Hsa)

Disease: Dubin-Johnson syndrome
A bilirubin metabolic disorder that involves elevated levels of unconjugated bilirubin without elevation of liver alanine transaminase and aspartate transaminase enzymes as a result of the deficient ability of hepatocytes to secrete conjugated bilirubin into the bile.
Identifier: DOID:12308
Synonyms: ABCC2-RELATED CONDITION; ABCC2-RELATED DISORDERS; chronic idiopathic jaundice; chronic idiopathic jaundices; DJS; HBLRDJ
Parent terms: is a neonatal jaundice; is a Hereditary Hyperbilirubinemia
